Organism: Homo sapiens
Source: RegNetwork

Targets (13):
GTF2E2, GTF2A2, GTF2F1, TBPL1, TASP1, CSNK2A1, TBP, TAF1, BCL3, CSNK2A2, TRIP4, GTF2E1, TAF4

Regulator: GTF2A1 (general transcription factor IIA subunit 1)
